# centrosome cycle

Organism: Macaca mulatta
Source: Gene Ontology annotations
Aspect: biological process
Evidence codes: IBA biological aspect of ancestor; IEA electronic annotation

The cell cycle process in which centrosome duplication and separation takes place. The centrosome cycle can operate with a considerable degree of independence from other processes of the cell cycle.

Genes annotated directly: involved in, IEA (23):
- ARL2 (ADP ribosylation factor like GTPase 2)
- AURKA (aurora kinase A)
- BBS4 (Bardet-Biedl syndrome 4)
- CDK5RAP2 (CDK5 regulatory subunit associated protein 2)
- CEP44 (centrosomal protein 44)
- CEP68 (centrosomal protein 68)
- CHD3 (chromodomain helicase DNA binding protein 3)
- CKAP5 (cytoskeleton associated protein 5)
- HAUS6 (HAUS augmin like complex subunit 6)
- HAUS7 (HAUS augmin like complex subunit 7)
- NPM1 (nucleophosmin 1)
- NUP62 (nucleoporin 62)
- PCLAF (PCNA clamp associated factor)
- PCM1 (pericentriolar material 1)
- PLK1 (polo like kinase 1)
- PPP1R12A (protein phosphatase 1 regulatory subunit 12A)
- SDCCAG8 (SHH signaling and ciliogenesis regulator SDCCAG8)
- SLC16A1 (solute carrier family 16 member 1)
- SSX2IP (SSX family member 2 interacting protein)
- TUBA4A (tubulin alpha 4a)
- UVRAG (UV radiation resistance associated)
- UXT (ubiquitously expressed prefoldin like chaperone)
- XRCC2 (X-ray repair cross complementing 2)

Genes annotated directly: involved in, IBA; IEA (9):
- CEP120 (centrosomal protein 120)
- CROCC (ciliary rootlet coiled-coil, rootletin)
- HAUS1 (HAUS augmin like complex subunit 1)
- HAUS2 (HAUS augmin like complex subunit 2)
- HAUS4 (HAUS augmin like complex subunit 4)
- HAUS5 (HAUS augmin like complex subunit 5)
- HAUS8 (HAUS augmin like complex subunit 8)
- HEPACAM2 (HEPACAM family member 2)
- PARD6A (par-6 family cell polarity regulator alpha)

Genes annotated directly: involved in, IBA (6):
- A0A1D5QZW7
- CEP192 (centrosomal protein 192)
- KIAA1614 (KIAA1614)
- NEK2 (NIMA related kinase 2)
- PARD6B (par-6 family cell polarity regulator beta)
- PARD6G (par-6 family cell polarity regulator gamma)

Further genes annotated to more specific terms (40):
- KIAA0753 (KIAA0753)
- CTNNB1 (catenin beta 1)
- BRCA2 (BRCA2 DNA repair associated)
- A0A5F8ANS3
- CCDC57 (coiled-coil domain containing 57)
- POC1B (POC1 centriolar protein B)
- PITPNM3 (PITPNM family member 3)
- CEP135 (centrosomal protein 135)
- CCDC102B (coiled-coil domain containing 102B)
- SGO1 (shugoshin 1)
- DCTN1 (dynactin subunit 1)
- DEUP1 (deuterosome assembly protein 1)
- WDR62 (WD repeat domain 62)
- CPAP (centrosome assembly and centriole elongation protein)
- KIR2DS4 (killer cell immunoglobulin like receptor, two Ig domains and short cytoplasmic tail 4)
- NDE1 (nudE neurodevelopment protein 1)
- USP33 (ubiquitin specific peptidase 33)
- POC5 (POC5 centriolar protein)
- CEP85 (centrosomal protein 85)
- CCP110 (centriolar coiled-coil protein 110)
- CNTROB (centrobin, centriole duplication and spindle assembly protein)
- CNTLN (centlein)
- CHORDC1 (cysteine and histidine rich domain containing 1)
- ARHGEF10 (Rho guanine nucleotide exchange factor 10)
- BRSK1 (BR serine/threonine kinase 1)
- RTTN (rotatin)
- CEP72 (centrosomal protein 72)
- SASS6 (SAS-6 centriolar assembly protein)
- NIN (ninein)
- ROCK2 (Rho associated coiled-coil containing protein kinase 2)
- PLK4 (polo like kinase 4)
- SAC3D1 (SAC3 domain containing 1)
- NDEL1 (nudE neurodevelopment protein 1 like 1)
- CEP152 (centrosomal protein 152)
- CEP63 (centrosomal protein 63)
- ITGB1BP2 (integrin subunit beta 1 binding protein 2)
- CEP295 (centrosomal protein 295)
- CETN1 (centrin 1)
- C2CD3 (C2 domain containing 3 centriole elongation regulator)
- CETN2 (centrin 2)

Identifier: GO:0007098
Synonyms: centrosome organisation; centrosome organization
Parent terms: is a cell cycle process; is a microtubule organizing center organization
Child terms with annotated genes: centriole-centriole cohesion (10); regulation of centriole-centriole cohesion (2); centrosome duplication (37); centrosome separation (6)
